Organism: Drosophila melanogaster
Source: Alliance of Genome Resources disease annotations
Evidence codes: IEA electronic annotation

Associated genes (1):
- Fkbp12 (FK506-binding protein 12kD): implicated via orthology, IEA based on Fkbp1b (Mmu)

Further genes annotated to more specific terms (3):
Cam, RyR, Sc2

Disease: catecholaminergic polymorphic ventricular tachycardia
A heart conduction disease characterized by adrenergically induced ventricular tachycardia manifesting as syncope and sudden death during exercise, stress or catecholamine infusion without the presence of structural cardiac abnormalities.
Identifier: DOID:0060674
Synonyms: bidirectional tachycardia induced by catecholamines; catecholamine-induced polymorphic ventricular tachycardia
Parent terms: is a monogenic disease; is a heart conduction disease; is a Ventricular Tachycardia
Child terms with annotated genes: catecholaminergic polymorphic ventricular tachycardia 1 (1); catecholaminergic polymorphic ventricular tachycardia 3 (1); catecholaminergic polymorphic ventricular tachycardia 4 (1); long QT syndrome 16 (1)
